Transcription factor: Nr1h4 (nuclear receptor subfamily 1, group H, member 4)
Species: Mus musculus
Database: TFLink, small-scale evidence

Targets (11):
- Nr0b2 (nuclear receptor subfamily 0, group B, member 2): chromatin immunoprecipitation assay, inferred by curator [GTRD, ORegAnno, PAZAR, TRRUST]; PMID 26578589, 23546875, 18971253, 27924024, 29087512
- Abcc4 (ATP-binding cassette, sub-family C member 4): inferred by curator [TRRUST]; PMID 22291955, 29087512; chromatin immunoprecipitation assay, inferred by curator [GTRD, TRRUST]; inferred by curator [TRRUST]; PMID 22291955, 29087512, 27924024
- Ins2 (insulin II): inferred by curator [TRRUST]; PMID 29087512, 20060466
- Klf11 (Kruppel-like transcription factor 11): chromatin immunoprecipitation assay, inferred by curator [GTRD, TRRUST]; PMID 27924024, 29087512, 20060466
- Fabp6 (fatty acid binding protein 6): inferred by curator [ORegAnno, PAZAR, TRRUST]; PMID 29087512, 10514450, 18971253, 26578589
- Scarb1 (scavenger receptor class B, member 1): chromatin immunoprecipitation assay, inferred by curator [GTRD, TRRUST]; PMID 20956002, 29087512, 27924024
- Slc10a1 (solute carrier family 10 (sodium/bile acid cotransporter family), member 1): inferred by curator [TRRUST]; PMID 21330447, 29087512
- Hhex (hematopoietically expressed homeobox): chromatin immunoprecipitation assay, inferred by curator [GTRD, TRRUST]; PMID 19072826, 29087512, 27924024
- Krt13 (keratin 13): inferred by curator [TRRUST]; PMID 21619550, 29087512
- Abcb11 (ATP-binding cassette, sub-family B member 11): chromatin immunoprecipitation assay, inferred by curator [GTRD, TRRUST]; PMID 23546875, 29087512, 27924024
- Abcc2 (ATP-binding cassette, sub-family C member 2): inferred by curator [TRRUST]; PMID 21330447, 29087512
